Organism: Candida parapsilosis CDC317
Source: Gene Ontology annotations
Aspect: molecular function
Evidence codes: IEA electronic annotation

Genes annotated directly: enables, IEA (8):
HXK1, HXK2, GLK1, CPAR2_807340, CPAR2_400130, GAL1, GUT1, PIKA

Further genes annotated to more specific terms (110):
- CST20 (mitogen-activated protein kinase kinase kinase kinase)
- CPAR2_502760 (putative dephospho-CoA kinase)
- MKC1 (mitogen-activated serine/threonine-protein kinase)
- CLA4 (serine/threonine protein kinase)
- CPAR2_301780 (putative protein kinase)
- CPAR2_405120 (cyclin-dependent serine/threonine protein kinase)
- PAN3 (Pan3p)
- CEK2 (Cek2p)
- ATG1 (serine/threonine protein kinase)
- CPAR2_804100 (alpha-ketoacid dehydrogenase kinase family protein)
- SSN3 (cyclin-dependent serine/threonine protein kinase)
- SNF1 (AMP-activated serine/threonine-protein kinase catalytic subunit)
- PKC1 (protein kinase C)
- HOG1 (mitogen-activated protein kinase)
- TPK2 (cAMP-dependent protein kinase catalytic subunit)
- KSP1 (putative serine/threonine protein kinase)
- BUD16 (putative pyridoxal kinase)
- NPR1 (serine/threonine protein kinase)
- CPAR2_103760 (serine/threonine protein kinase)
- CPAR2_108840 (putative serine/threonine protein kinase)
- CPAR2_105560 (uncharacterized protein)
- RBK1 (putative ribokinase)
- PRR2 (Prr2p)
- CPAR2_701900 (uncharacterized protein)
- CPAR2_301160 (uncharacterized protein)
- CPAR2_209220 (6-phosphofructo-2-kinase)
- YCK2 (serine/threonine protein kinase)
- CPAR2_503310 (cleavage polyadenylation factor subunit)
- VPS15 (ubiquitin-binding serine/threonine protein kinase)
- TOR1 (phosphatidylinositol kinase-related protein kinase)
- CPAR2_602210 (uncharacterized protein)
- CPAR2_602180 (serine/threonine/tyrosine protein kinase)
- MKK2 (mitogen-activated protein kinase kinase)
- CKA2 (casein kinase 2 catalytic subunit)
- TPK1 (cAMP-dependent protein kinase catalytic subunit TPK1)
- CPAR2_205070 (serine/threonine protein kinase)
- CPAR2_602630 (putative pyridoxal kinase)
- RCK2 (serine/threonine protein kinase)
- STE11 (mitogen-activated protein kinase kinase kinase)
- CPAR2_502490 (serine/threonine protein kinase)
- CMK2 (calmodulin-dependent protein kinase)
- NIK1 (Nik1p)
- CPAR2_211130 (GSK family serine/threonine-protein kinase)
- CPAR2_503020 (serine/threonine protein kinase)
- RIO2 (protein kinase)
- CKA1 (casein kinase 2 catalytic subunit)
- AKL1 (serine/threonine protein kinase)
- HRR25 (serine/threonine protein kinase)
- CPAR2_207040 (TFIIH complex serine/threonine-protein kinase subunit)
- CPAR2_407630 (uncharacterized protein)
- KIN3 (serine/threonine protein kinase)
- SHA3 (putative serine/threonine protein kinase)
- IRE1 (bifunctional endoribonuclease/protein kinase)
- CPAR2_300420 (uncharacterized protein)
- CPAR2_209330 (uncharacterized protein)
- SWE1 (tyrosine protein kinase)
- IPL1 (aurora kinase)
- DBF2 (serine/threonine-protein kinase)
- FAB1 (1-phosphatidylinositol-3-phosphate 5-kinase)
- FUN31 (serine/threonine protein kinase)
- PBS2 (mitogen-activated protein kinase kinase)
- CPAR2_211240 (protein kinase)
- RAD53 (serine/threonine/tyrosine protein kinase)
- CDC15 (serine/threonine protein kinase)
- CPAR2_702870 (putative serine/threonine protein kinase)
- CPAR2_401830 (serine/threonine protein kinase)
- CPAR2_405490 (ATP-binding response regulator)
- KNS1 (serine/threonine protein kinase)
- GCN2 (serine/threonine-protein kinase)
- PHO85 (cyclin-dependent serine/threonine-protein kinase)
- YAK1 (serine/threonine protein kinase)
- SCH9 (serine/threonine protein kinase)
- MPS1 (serine/threonine/tyrosine protein kinase)
- CDC28 (cyclin-dependent serine/threonine-protein kinase)
- CHK1 (Chk1p)
- CRK1 (cyclin-dependent serine/threonine protein kinase)
- GIN4 (protein kinase)
- PRK1 (serine/threonine protein kinase)
- CPAR2_804940 (uncharacterized protein)
- CPAR2_405710 (putative serine/threonine protein kinase)
- POS5 (NADH kinase)
- SSK2 (mitogen-activated protein kinase kinase kinase)
- SLN1 (Sln1p)
- CSK1 (mitogen-activated protein kinase)
- CEK1 (mitogen-activated serine/threonine-protein kinase)
- HRK1 (putative serine/threonine protein kinase)
- CPAR2_803300 (protein kinase)
- CPAR2_207170 (serine/threonine protein kinase)
- YPD1 (Ypd1p)
- MEC1 (protein kinase)
- CPAR2_212980 (diacylglycerol kinase)
- CPAR2_208870 (uncharacterized protein)
- CPAR2_801360 (protein kinase)
- CPAR2_212760 (non-specific serine/threonine protein kinase)
- CPAR2_404320 (casein kinase)
- CMK1 (protein kinase)
- CPAR2_302540 (serine/threonine protein kinase)
- CAK1 (cyclin-dependent protein kinase-activating kinase)
- CBK1 (serine/threonine protein kinase)
- CPAR2_106310 (bifunctional fructose-2,6-bisphosphate 2-phosphatase/6-phosphofructo-2-kinase)
- KIN2 (serine/threonine protein kinase)
- PKH3 (protein kinase)
- HST7 (mitogen-activated protein kinase kinase)
- CPAR2_107760 (protein kinase)
- MSS4 (1-phosphatidylinositol-4-phosphate 5-kinase)
- CPAR2_205730 (fructose-2,6-bisphosphatase)
- CPAR2_207500 (uncharacterized protein)
- CDC7 (serine/threonine protein kinase)
- CPAR2_406290 (serine/threonine protein kinase)
- BCK1 (mitogen-activated protein kinase kinase kinase)

GO term: phosphotransferase activity, alcohol group as acceptor
Catalysis of the transfer of a phosphorus-containing group from one compound (donor) to an alcohol group (acceptor).
Identifier: GO:0016773
Parent terms: is a transferase activity, transferring phosphorus-containing groups
Child terms with annotated genes: NAD+ kinase activity (1); dephospho-CoA kinase activity (1); ATP-dependent diacylglycerol kinase activity (1); hexokinase activity (2); protein kinase activity (96); ribokinase activity (1); phosphofructokinase activity (4); pyridoxal kinase activity (2); LPPG:FO 2-phospho-L-lactate transferase activity (1); polynucleotide 5'-hydroxyl-kinase activity (1); phosphatidylinositol kinase activity (2)
